# Duodenum (part 6 of 6)

Organism: Homo sapiens
Source: Enrichr library Jensen TISSUES
Set type: genes or proteins expressed in a tissue or cell type
Resource: http://tissues.jensenlab.org/

Genes, continued:
TPH1, DEFB118, INSYN2B, GPR35, POMGNT1, TRABD2A, SPATA6L, UBL5, INTS7, PFKP, SDHD, ASPN, BPGM, GSS, DAB2, FLT1, RNF10, RAB39B, TMEM68, ZWINT, CFAP410, TMX4, MTREX, PNISR, IREB2,
ACSL6, ARID5B, MTHFD2L, SACK1D, PRPF18, WIPI1, WHAMM, CALCOCO1, UBE2Q1, SH3PXD2A, PCDHAC2, DNAJC14, CABLES2, TMEM187, FLYWCH1, UBALD2, ADAM22, MBD3, DGCR6L, ZNF286A, RASSF3, SLC47A1, RAB32, FXYD5, KMT5C,
SCD5, TRPC1, CDC25C, LMAN2, CRISP3, GARRE1, PRAMEF3, RAE1, DIS3, TFDP1, SON, BCAR3, TMEM222, METAP2, RCBTB2, POLR1F, BTBD7, MTSS2, TMTC1, POM121C, EFHC1, CCDC152, PKN3, POLD1, ZNF254,
RNGTT, TBC1D22A, APPL1, ASPRV1, TRIM56, KRT17, ELK4, NIFK, ORMDL2, DMKN, CD2AP, MON2, TAOK2, SEMA4A, CCDC184, AIRE, PRDM1, CRTC1, LAG3, GNAQ, ANKRD2, ARHGEF5, UQCC6, CERS4, PRKAG1,
EXTL1, ZC3H3, SSBP2, ATXN2L, EXOSC5, SUV39H2, RHOXF2B, CCDC136, WDR44, LYPLAL1, ASCC3, NEIL1, OAZ2, REXO1L11P, TAF2, ISCA2, CHP1, SPOCK1, KRI1, DCAF15, INTS9, OLR1, FRG2, CD36, TMEM119,
TANC1, SUPT5H, SLX9, FAAH2, DCBLD2, TOP2B, NEK5, GOLGA2, MYL2, CLK3, P2RX4, CFAP20, GLP2R, C14orf39, MCMBP, CCDC50, DMAC1, TMEM129, CD46, OTUD3, TBC1D13, ETV3, PTPRCAP, PDZD11, VCAN,
TTC12, MNAT1, ZFP2, SPINK9, BORA, AFAP1L1, TADA3, ANLN, PLD1, TADA1, C11orf91, SSC4D, SSH2, GSTZ1, CAB39L, WSCD2, TEX22, EEF1D, ZNF671, SRSF2, GSG1L, ADCY4, FDX1, TBC1D23, ASB10,
MDK, IFT80, CYTH2, TMTC4, OR8D1, SPTAN1, ZNF23, ZNF816, ESS2, IGLON5, LMBRD1, ADH6, OTOR, PRKAR2A, ZNHIT6, RNF17, CD83, SNX14, SPIRE2, ZNF577, MAP3K3, HMGN1, CTDSP2, EIF2B5, SKA2,
ARHGEF18, TCEANC, PPP2R2C, DDX60L, POLD2, ACSS2, PDE7A, ZNF800, SSRP1, FAM219B, SMIM11, TNFRSF1A, SH3BGRL2, FHL2, EFCAB12, HBB, HACL1, TAOK3, ATF3, OSGIN2, MGAT3, B9A007, GOLGA8B, FAM169BP, OTOF,
NPSR1, DUXB, C20orf144, CKAP5, ZIM3, ZRANB2, CT62, AHNAK, CAV1, RFXAP, ZSWIM7, PIGS, HEPH, F5H7K9, MYO18B, PLET1, FRAS1, PAX4, PRR33, SPEM2, IGSF23, TTLL5, DISP3, MTRF1, KIAA1549L,
E7EMW9, OSR2, GRPEL1, DUOXA1, CNDP1, F8, GLDN, ENY2, EDNRB, BHLHE40, VSTM1, MCEE, MTX1, UCKL1, CYP4B1, LAMB4, SYN1, TIMP3, ZSCAN5B, TLX3, C6orf89, TMEM200C, FNDC7, PAGE4, PPIH,
RYK, TMC7, CNR2, DRG1, GLTPD2, METTL1, DDX43, AGK, AP1S1, RANBP1, KRT38, CCDC160, LTK, TBC1D31, SAT2, SOX8, SLC35A4, CCAR1, A8MUH5, PGM2, FAM171A2, ARL2BP, PRTFDC1, RBBP8NL, RASA3,
NAE1, CD3D, ELK1, SLC39A10, S100A10, GRIK1, RGS5, AP1S3, TRPV6, CYB561D2, CHD3, MEF2A, NSMCE4A, BTBD1, APOL6, IFT70A, MOB1A, SLC61A1, VPS35, HAO2, LYRM7, NBPF15, MYB, CLC, MAPK9,
SLC35B1, ATP1B1, MPI, CD320, ZBTB41, SERPINB12, CXCR4, DUSP18, ZNF304, C1QTNF2, DDB1, PPM1B, FBXO25, ARHGEF25, ARHGAP29, SRM, MST1R, MICU2, CPEB2, SLC22A3, CLK4, DBNL, SPPL3, PUSL1, VPS4A,
RCC1L, C1QTNF7, BCL9L, MMACHC, IFNA10, SEMA3F, COA3, MAPK8IP2, CSN2, PFKFB4, RNF141, C19orf81, SGPP1, HMHB1, DNAJB12, TNIP3, CEP250, BICDL2, ARPC4, CALCR, TRMU, LOC100132731, VPS51, RTN4R, ZNF567,
TTYH2, VEZT, TACC1, ING2, CCDC120, MTARC2, ALOX12, YPEL2, TRAPPC2L, CYP4V2, COA6, SSTR2, SYTL3, MET, C15orf32, SPRED1, OR10X1, KIF24, PAPLN, VCAM1, ATG4C, HEATR4, CTBP1, SOCS3, NCAPG2,
I3L2F9, CYLD, CASP16P, SLC7A10, ADARB1, CDK1, BRIX1, AGBL5, BEX2, PRKCSH, RBM34, CWF19L1, MACIR, STARD13, CEP57L1, SRSF11, ORC2, MCM4, NUBP2, FNDC4, MYRF, PKD1L1, RPRD1B, PRR30, GAREM1,
KIAA0087, TLN2, SLC5A10, GGPS1, CARINH, IL20, COL20A1, EXOSC3, FOXD4L1, SSR2, Q6ZVU4, DZIP1, MUC15, MS4A1, USPL1, CEP192, IKBKG, SLC67A2, GLDC, ALG1, RAD51C, MAF, NFRKB, NFXL1, TMEM151B,
RRM2B, ARSB, SNW1, PKIA, COLEC11, KNOP1, S1PR4, CLRN3, SLC41A2, SLC6A20, DDIT3, KLHL31, AGT, RASGRF2, ERN2, COBLL1, RASSF6, IQCE, TTBK2, MT1G, DNAJC5, BLOC1S3, METTL13, GGT1, NGDN,
TNC, H2AC25, PRELID1, TYMP, FBLIM1, NUP98, TACC2, ROR1, PHEX, IRAK4, DNMT3B, EFCAB6, CCNF, SCN7A, DEFB127, UGT3A2, SPARC, HCLS1, PRLR, ARL15, ANP32A, CHTOP, PRR9, XRN2, NIPSNAP1,
TRAPPC9, ACOT7, TRIM69, SLC39A9, CACUL1, SHE, PAK1, CSRNP3, HAUS8, HSPA13, GART, EIF5A, RAB4B, ZNF527, NLRP2, DHRS4, AGO1, TMEM45A, TLCD3A, RASL10B, TAAR1, NSUN6, DRC5, SLC13A1, EIF2AK3,
USP17L18, UBE2E1, ABCD3, SLC71A1, STK26, TNFRSF21, CBLL1, PIP5K1A, KRTAP24-1, HEYL, ACTRT2, ERMARD, TSPAN31, CDK5RAP3, CTSA, GPR50, ZC3H14, MIDN, VAT1L, DYNLL2, NPIPB7, ZNF740, ZSCAN18, COQ8A, MTMR2,
CYB5A, ZNF624, ARSK, ZRANB1, PLCH1, MGAT1, SPRING1, PYGO1, EHD1, GLS, POLE4, NAALADL2, ADRA1D, LINC01588, GLE1, BRS3, ARHGAP26, BNIP5, ERBB4, FADS3, WNT8B, ABCD4, DRC4, RGS9BP, DNAJC16,
ZBTB46, NOP58, HRNR, TIE1, COPS7A, RNF213, NHEJ1, RMI1, COA4, SRSF6, MIA2, CHCHD3, IL17RD, BPTF, DNAJB7, CCL17, KAT8, H0Y6Q5, RAB41, SPATA2L, ADI1, ZP3, ZNF7, ACTA2, LIG1,
OTUD4, TFB1M, FNBP1L, TTYH3, ARHGEF35, BAZ2B, ZSCAN2, ZNF77, ZNF717, MYLK3, PTPRH, METTL25B, CCNH, COPG1, PURB, NDUFA11, ESRP2, CEP78, FNDC10, KPNA2, TAPBPL, HNRNPR, KLK12, F2Z352, ORC5,
MED31, UBE2M, CREBZF, FBXO3, HPN, TTF2, GJA9, EFCAB7, UBA52, GAPT, TENM2, PLEC, CTSD, SLC15A1, ZBTB45, LMNB2, COMMD6, PNMA1, DYNC2I1, OR5L1, RELL1, MTMR1, FDCSP, MED7, AKIRIN2,
CCT6B, MEGF9, TRMT1L, NUPR1, BCL2L14, RFTN1, ACP3, DNAJC9, NOL8, IFI6, ALPK3, PRPF4, KATNBL1, FSTL5, LLGL2, GUCD1, PSRC1, STXBP5, FAIM2, SPHKAP, RDH5, IFNGR1, WFDC3, DPEP1, VRK2,
SACK1F, AK1, PRAME, HARS1, ATF5, CEP135, PTPRD, DMTF1, DOCK1, NDP, CSNK1A1, C8orf44, MTMR4, BEND6, ZFYVE16, PALS2, LMO2, PPP3R2, UAP1L1, BMP6, MTAP, YO026, GPR150, IRF7, PTRH2,
SCX, GPR63, SGSH, CYP4F3, IFNA1, MPRIP, TNS4, CHIA, VPS45, AC002321, RNF145, SLC35D1, LAS1L, ZNF449, DHX38, HIF1A, SCN4B, DPP10, ROCK1, ATP2B4, CISD1, LOXL1, SRCAP, IGFBPL1, SLC39A6,
NCF1, GUK1, ADCK5, GSTA2, YWHAB, GNAO1, ENTHD1, BAHCC1, PGLYRP4, CSAD, HP1BP3, EPHA4, NFE2L3, SCP2D1, MAL, GTSE1, PRKAB1, MLX, GPR137C, ZNF783, BBS1, CAPZB, ZNF264, MEX3C, IL1A,
ANTKMT, RAB29, CREB3L4, APCDD1, MCM3, POLM, ZNF471, EIF4G3, SPTBN2, PPFIA3, ELOF1, SEL1L, PLA2G12B, THBS4, MMP9, LRP5L, NDUFS2, MICALL2, CACNA1C, OAZ3, FIS1, ERF, LDHA, TACR2, POMGNT2,
ERICH3, SEMA6D, ITGAM, SMAD1, NID1, XCL2, ONECUT2, GGA2, ZC3HC1, ADGRL1, TAF13, KHSRP, METTL14, NME9, ACOT12, SRCIN1, WASHC4, ANKK1, SYT5, COLGALT2, B7WPI5, SMOX, PSMA1, KLF9, ZNF276,
RIMKLA, CFAP53, ETV5, LEFTY2, RGPD4, MCF2L, ATG9A, PAICS, ZNF695, KLB, C9orf163, CCSAP, E2F8, LRSAM1, LAMP2, CTNNB1, EDDM3A, TDRD3, DOK7, BMP5, NLK, SETD4, CDIN1, ZNF217, CYYR1,
CPE, DRD2, ZNF227, MYO1H, BSN, PRPF38A, NOD2, GJB6, CDK5RAP1, SPATA6, GASK1B, SIDT1, CAVIN3, DBI, STK17A, FGF9, SAP18, MTHFD1, CTAGE1, CLEC2A, RWDD4, AGO4, GRP, CNBD1, TERF2,
EIF2AK2, ZNF239, SCAMP4, PRMT2IP, ADGRE5, ARHGEF39, FAM110A, MAPKAP1, LRP4, PEG3, LGALS9B, RSU1, MAPDA, ZFYVE26, ATP5IF1, ATXN1, SPATA31G1, MRPS5, THRB, MED21, TES, JUNB, ELF5, HGS, FBXW11,
ALG14, SCAF8, OGDH, ZFP41, MAN1B1, SERTAD3, SAP30BP, FOXF2, KCNB1, CILK1, PLD6, PARD6A, ALKAL2, Q9P1G6, IRS2, PPCDC, ITSN2, MYCBP, CNOT8, ZNF644, ABCB10, DHX9, KLC3, GRM3, ZNF430,
PAXIP1, STMN3, ACYP2, PSMC3IP, DUOXA2, OCSTAMP, UNK, SULT1A4, NR6A1, HSPA4L, CSPG4, FURIN, VNN1, PLOD1, POC5, MED11, DNM2, TNFSF14, LGI4, IKZF2, TCEAL9, IL18, GCHFR, NAP1L3, RSKR,
SELENOW, RNF4, DACH1, SLC39A13, ISM1, TTYH1, SNRPB2, CDH8, SLC4A5, ETNK2, ADCK2, CTSK, FBXO28, UBR7, TIAM2, TTLL9, TAF7, EIF3A, TMEM140, NAIF1, MLIP, ANKRD24, TBCK, TENT4A, TXNL4B,
DNASE1L3, PACC1, SLC28A3, BMPR1A, USP35, MANEA, CRIM1, LYZL4, ACP5, RNF111, ATAD3A, CENPK, KRT18, UBB, GPX2, AKR7A2, NONO, BCAS4, SSR4, RBM39, B3GLCT, NUP42, RIPOR2, YTHDC2, COMMD8,
DEDD, ARRDC1-AS1, OR11H4, MACROD2, LRRC38, SLC41A1, CTSF, ARRDC3, INKA1, TRPM2, DYNC1LI2, ASB4, RBM6, B4GALNT3, ROBO2, ZSWIM2, TBXAS1, PALM, ZNF790, MMP25, BMP3, TSLIG1, MGAT5, CYBB, CTU1,
AP3B1, BOLA2, MRGBP, AGR2, FZR1, GET4, LRP2BP, NAA25, ARMH1, LY6G5B, DDX21, SELL, NCOA3, SELENOV, NLGN4Y, AGAP3, NPM2, LRFN5, AKNAD1, MAP2K4, TMEM53, ADRA1A, RTN4RL1, KBTBD3, KRIT1,
KIR3DX1, ZNF570, ZNF638, CELF6, INPP4B, PRKCA, ELAC2, KIRREL1, HOXD12, IDH3A, VPS4B, CALHM5, ZNF185, MAPK8IP3, SLAMF6, COMTD1, TNFRSF10C, TAFA2, ZNF629, RTL8A, SH3GLB1, BMPR2, DHX34, PDRG1, DEGS1,
LRRIQ3, NPEPPS, HDLBP, AGPAT2, EBNA1BP2, SRD5A1, SMC1A, RAI14, ATP5F1A, LKAAEAR1, RAB10, HPF1, TSPAN17, AP4B1, SNAPIN, PROCA1, NDUFB7, NUP58, KCNS3, DKC1, PTPA, HSFX2, DAG1, FAM168A, NFIL3,
KRABD2, SMOC1, E7ETJ0, H2BC21, PTAFR, C4orf36, RRH, SV2C, SLCO4A1, EPHA8, AURKAIP1, CAMKMT, GPM6B, CDON, PHLDB1, MRPL51, APOBEC3D, KCTD6, ZBTB8A, DPP8, KCNA2, PTPRG, POLA1, LRFN1, AP3B2,
TMEM258, MTIF3, DDX6, HNRNPA0, STX2, CBY1, FPR3, ALG13, SMURF2, CEACAM7, GLRX3, NUMB, LRRC56, FZD7, MPZ, POU2F1, AC145205, OR4M2, PTOV1, HAL, NOL9, MAT2B, LPIN1, PHGDH, MOSPD3,
SLC22A12, EAF2, POLR2B, DYNC1I1, UQCR11, GJA1, ANKRD26, DNAJC11, ANAPC16, CMKLR1, HSPB1, ISG15, DENND10, BTN2A1, NIPBL, LIMK1, RFPL3S, DUSP10, MYO1F, HM13, RPN1, FNDC1, GCH1, TMEM242, SERAC1,
SMG8, ZNHIT1, FCGRT, TP53AIP1, LRRC28, PHF5A, CUL4B, ALDH3A2, MARK1, ME3, EPS8L1, BRINP2, FBXO8, MAN2A2, ZNF483, WDR75, PDIA6, GNPAT, FAM86C1P, OR10Q1, RWDD2A, TXNDC2, MAP4K2, PPP1R42, L1CAM,
RASA4, FAM185A, ZNF75D, CHAC2, MAPRE2, LONP1, CHEK2, RASL11A, EVC2, KLF5, PLOD3, PITX3, FKBP3, GCDH, DHDH, FLACC1, LMAN2L, ZC3H4, RSAD2, TIMP1, VKORC1, IFRD1, MPP7, FOXO1, WDR5B,
SNX24, LIMS1, PYURF, ACSF2, SLC6A8, CNOT6L, PLEKHD1, UBR4, MYO7B, SEPTIN2, MICU3, BPIFB3, TCIRG1, MAK, DPF2, STARD7, GEN1, CFAP161, CNKSR1, FAM114A1, RIIAD1, TGFBI, SLC25A1, MRPL1, DNASE2,
P2RY2, PIK3C2B, SERPINE2, TAFAZZIN, PSD, KCNJ2, CDK5RAP2, NCAM1, SMIM10, ZNF620, SPATA31D1, PCOLCE2, CPD, CLPB, KCNE1, ANAPC5, GALE, PHPT1, RAG2, PTK2, ZNF141, ARHGAP22, PDCL, HHLA2, A1CF,
CIAO3, RAB3GAP2, SRSF12, STT3A, GRIN2C, CCR1, C17orf100, CD1A, TRPM6, TRIM8, RAB12, SLC35D2, FOXN1, CA2, SFRP4, FUT1, SUN2, ZNF229, UBE2D4, RARRES2, C15orf61, AKAIN1, Q1AN28, SMDT1, MFSD1,
CD63, DPH2, NOL4L, SNX10, UMOD, PIWIL2, SART3, ESYT1, CHRNA1, DENND2D, SNAP25, FHOD3, RABGAP1, MUC3A, AC026703, EXOSC9, ADRM1, HSPA12B, LOXL2, IL17RA, KCTD12, SLC29A3, TBX22, C1orf21, CLN6,
TYROBP, RASGEF1C, MAP7D2, Q6ZRK0, MRPS24, EMID1, PPP1R15B, SCYL3, N4BP2L2, RNPEP, KIAA1217, SLC66A1LP, NKX2-2, DAGLB, ZNF652, DYNC1I2, MYLK4, ZNF773, H2AP, NELFB, PLXNB2, ORC1, PKNOX1, CREBBP, GATC,
OTUD7A, ABHD6, PPFIA4, HIGD2A, ARPC3, COL5A2, SLC26A3, ARHGAP21, ENPP4, SLC30A3, CST11, ZNF70, FAM53C, AKAP17A, TOP3A, LOX, STX12, SNTN, TPRXL, MSH2, GPRIN1, SS18, OLFML2A, IKZF1, SYNGR1,
IGSF10, KCNE2, KIAA1191, CMTM1, PDIA4, MED9, COLGALT1, ZNF510, PTGIR, PCDHB5, TMEM175, P4HA2, SLC46A3, BICRAL, URB2, RNF167, LZTS2, UGCG, MCAT, YES1, MCAM, GARNL3, MZF1, PKP3, RPP38-DT,
SLC11A1, HOXB3, IGSF21, DDX24, ZSWIM6, IFI27L2, OR5L2, GABARAPL2, KAT5, EPS15L1, NRG2, CAPN8, MSH4, BST2, BICC1, VRK1, C1orf141, NKX2-8, COMMD3, GRTP1, PROM2, TMEM252, CD58, MREG, MAP2K6,
PCNT, B3GAT3, FAM135B, RTKN, FAM3B, PRR7, CENPQ, MAN2C1, SYT12, STX4, LRRC4, CFAP299, NOM1, SEC13, SRSF5, P2RY6, PRMT6, MLLT3, RAB5C, CCDC86, MOGAT3, IRF8, WDR49, KCTD18, ZNF532,
APEH, GIMAP2, ATXN7L1, DNAJC27, REDIC1, PAH, CCL3, NSUN7, STAT5A, ZC3HAV1, PTPN20, C4orf46, MTCH1, OLFM4, TMEM196, SOX7, SYMPK, LLGL1, EML1, KLHDC8A, SKAP2, LBX1, BAZ1B, KATNB1, TBC1D14,
REEP5, SBNO2, SETD1B, CHCHD5, MALT1, KRAS, PHF10, TTC3, CCDC185, CTDNEP1, CATSPERG, MIMS2, AREL1, PI15, ACBD4, MRPS2, LOC101060360, PNPLA5, SF3B6, STMN1, MYO5A, MEGF8, POC1A, COG6, SGPP2,
LAMA2, GREM1, VWA1, CFAP144, VPS18, PFKFB3, ABCG2, WDR90, ITSN1, IQCC, ERICH2, TMEM26, NALF1, PYGO2, DENND2B, ALPL, PHF14, SIT1, CRBN, ADAM33, NPRL2, TPX2, HNF1A, CENPO, ZNF473,
CD69, BARD1, SACM1L, TGM5, RAPGEFL1, LXN, CNOT12, FANCB, GOLGA3, ADAM29, SLC25A45, HSPBP1, COL4A5, TEAD3, EPN3, ASH2L, ENAH, UBL4A, HYAL1, LPIN3, CRYAB, ZNF831, MRC2, GIMAP7, AHDC1,
PDC, CARMIL3, OR4X2, NLGN4X, TACO1, PSEN1, LZTS1, KIAA1958, KCNJ16, NEK2, CTSH, GAB4, GNA14, SLPI, PRMT8, ADGRE1, RGPD6, HYDIN, HAGH, AMOTL1, DTYMK, SGO1, IFNA21, TCF23, SLC4A4,
ANGPTL3, CDH7, ZNF668, LRRC75A, POLG, CDK2, IDS, MSRB1, CCDC102A, PAM16, CMYA5, DHX33, ID3, CHGA, GNB5, CTU2, TRAP1, LATS1, H2BC15, RPL32, NDUFS6, WDR13, POLR2C, BCL3, CRHR2,
AGMO, MORN1, MAPK10, LYZL1, GOLGA7, PCDHB6, INHBE, TMEM150C, DRG2, MRPL14, TXNL1, VANGL1, MLLT10, ASXL3, ATP6V1B2, APOL5, THOC5, IPO8, TRIM24, LEPROTL1, GMPR, CADM4, LINC02907, POLR3H, ATP5MC3,
TFE3, SEPHS2, AAGAB, PITRM1, CHTF18, FMR1, RHOJ, GTF2B, POLR1B, PNN, ARFGAP1, LRRC63, HECTD4, IKZF5, CMTR1, KMT5A, OR8U3, SH2B3, ZNF639, RAB26, LIMCH1, NR1H3, HERC4, MS4A8, SNX29,
NIPA1, MMEL1, LEPROT, TBL1X, PROX1, NCALD, GPR15, MMP1, ARID5A, TBR1, MYH11, KLHL11, ZZEF1, ELSPBP1, CKLF, RSAD1, ELAPOR1, NUP54, IFNA13, DEFB134, DGKD, HIF3A, CALY, RNF150, MACO1,
PTCH2, RTL3, ISM2, SHLD2, CBFB, SDR9C7, RAI2, TSLIG3C, NR2C1, HK2, CNRIP1, SEPTIN11, AEBP1, DENND2A, TBX3, BCL2L2, ZNF461, VMA22, ACOT9, CENPE, TSSK3, CDHR5, SIRPA, STK32B, BBS12,
CLU, NAT16, GARIN4, ZBTB39, WSB1, GPHN, DSG4, ZCCHC7, BCL7C, NOCT, ZSWIM8, CERS2, CATSPERZ, ADAMDEC1, ASCL2, EIF2B4, ELOVL6, SLC2A10, THAP10, FAM221B, ZC3H11A, GEMIN4, MYBL1, FBXL8, BABAM1,
UBE3C, TNFSF10, VWA5B2, LSR, TMEM255B, CDK5, GNG7, ITPR2, NEUROD1, PSMC5, TP53, INTS3, RTP4, ALDH16A1, DDX31, TSPOAP1, KCNMA1, BOC, SVOP, SDC1, TIMM13, RETREG3, RIPOR3, TMEM231, ZPBP2,
RPUSD2, GNGT2, ZFAT, C9JYP6, ACTA1, UBAP1, BAG3, PUF60, TFAP4, CCL13, SPINK5, EXOC5, SPZ1, ATP10D, IFIT1, FOLR2, CCIN, APOC1, KLC1, PPA1, PSMA6, GPR27, MS4A5, ITFG1, MYO16,
ATF7IP2, SMIM2, SERPINH1, MACROH2A2, DNAJC25-GNG10, ZCCHC2, PDZK1IP1, ID1, CHMP2B, TBC1D1, ZNF28, CCNYL1, ASB5, CSRNP1, CD53, APOC2, ABCC11, KCNK1, ZP4, AHSA1, SNRNP48, ATG3, LIMA1, CRABP1, ANKRD30B,
HLA-C, FN3K, DNTTIP1, PPDPFL, PNMA2, PGM5, SNRNP200, ECI1, KIAA0753, MIMS1, TMEM267, SCN3B, ANKRD20A4P, TSNAXIP1, NBEAL1, CNTF, NAGPA, SLC36A1, AP1G2, MCM5, FIG4, L3MBTL3, MT1X, HEATR1, RNASEL,
TUBE1, GLYCTK, PLCD4, TMC3, LBH, LHX6, WDR36, OR51T1, TIGD3, PRDM16, LSM3, CT83, ACTR3B, RTN4RL2, CCDC42, RNF187, EEFSEC, VPS26B, TSEN15, PRDX6, GHITM, CAD, NCS1, LTA4H, ROCK2,
ARHGEF16, RTF1, HYAL4, F13A1, MKLN1, FUBP1, IKBKB, TFR2, DKK3, MMP23B, MEIOB, CDKL1, EBF1, TMEM115, SERINC3, SKP1, NAMPTP1, MIR1-1HG, GPC2, YIPF1, DSCR8, TMCC2, YJU2, SMARCA2, MYO1E,
BAG4, UCN, CEMIP2, VIL1, INTS4, MBP, LYZL2, CEBPZOS, SH3BP2, MCTP2, HAO1, TLE4, FHDC1, DCTN5, PER2, GTF2A1, DGKE, RAB33B, BPIFB1, EGFL6, RIN1, PRDM4, MPND, UBE2Z, NDUFB1,
DOK6, USP46, MTARC1, OR6B1, INF2, SYT17, ACSM6, IPO7, BCCIP, NUP93, CBR1, SUV39H1, TM9SF3, ST20, DENND4A, TRPM4, PCDHB8, CLCF1, CLNS1A, SLC25A23, GSDME, ARID1A, SHISA3, SLC25A29, SDE2,
PNMA6A, SLC22A23, RPSA, TSPAN2, ABHD16B, SHANK2, CGAS, OR10AD1, IFRD2, LENG9, CSRP1, ANKS1B, FKBP1C, STK38L, EIF2B1, SNAP91, MRO, ZNF345, COL10A1, C9orf85, PRMT5, LSM6, TUBA4A, FAM76A, NUP133,
WRN, CCNK, MAOB, LIN54, ADM, RBBP7, ABHD14B, ATP5MK, ZNF485, ANKS1A, RSPH4A, RGS14, TIAM1, SYNE1, NR4A2, ROMO1, GOLGA8A, DFFB, ADCY3, COX10, KRTAP9-6, TRMT9B, RALY, ATP1A2, REN,
SUPT6H, ATP2C2, ITGB6, DEFA6, DDX46, MGAT5B, USP36, FGF2, FHIP1A, AP4E1, SCN2A, FOXA1, VCF2, SLC52A3, PCSK9, RELCH, KIDINS220, MAX, POLE2, GLIPR1L2, ZNF414, DNAJC18, SAV1, KIF5A, LCN12,
LZTS3, SGSM1, PIGF, EFCAB11, RNF19B, RASSF2, UMODL1-AS1, PRG4, MRPL24, SBK2, ATP6AP1L, CAMSAP1, NUP160, QSOX2, NCEH1, H2AC14, SLC25A17, RPS21, ALAS1, CSE1L, LRRN3, SPATC1L, TSC22D4, PTGR2, ATP9A,
TATDN2, DDC, QRFPR, TMEM37, DIPK1A, MUS81, TNFSF18, PDGFA, LIMS2, IL27RA, CENPC, TOM1, MRPS23, AP1M2, PIH1D1, TSPAN3, TTC14, HOXA2, F5H898, TTLL10, PROSER3, WIPF1, EHF, TSNAX, CAMKK2,
DEFB112, CUTC, GNG11, ESPNL, SNX1, GRK3, S100A13, C1orf74, CEP290, FBP1, DMAC2L, SAMD13, IZUMO3, WWC1, NRIP2, PTPN9, ELOVL1, MRPS9, ATG2A, AGAP7P, SPAG1, DNAJC8, STAT2, ZNF593, FRMD4A,
CYB5R2, PKP2, SMCO2, IQCK, STX10, SRRM5, NFIB, DCUN1D3, UBR1, RNF2, RGS19, ST3GAL6, UQCRC1, PRSS16, CUL2, PHF3, ERICH4, NAXE, ATXN10, LRPAP1, LILRB5, GDF5-AS1, SUGT1, CMC2, STING1,
SHQ1, LMF2, IRF2BP1, SEC14L3, MT-ND6, PRRX2, ZNF669, RAB11A, CHAMP1, CD27, SUMF1, ACIN1, SKIL, HPS4, IQGAP1, CREB3L2, NPFFR1, RCCD1, TTL, TEX261, FGFBP2, MMD2, CCDC190, SLCO2A1, BMP1,
CSF1, ANGEL1, CIMAP1D, CGGBP1, ITIH6, TAB2, KCNV2, COL6A1, TFPI, DSCC1, MTX3, MT1A, SPNS3, CDC26, C2orf68, ARHGAP9, PRKACA, EMD, AFF2, EPHA7, SEMA3E, MIOS, EFCAB3, BBC3, NDUFV2,
DBNDD2, NKX3-1, ERAP1, PCID2, MORN2, RDH13, DPYD, MRPS30, ESF1, TAGLN3, HPS1, CCDC63, ZNF689, PLEKHM2, EID2, PHLDA1, CCNL1, IGFBP5, SZRD1, GRAMD1B, SYP, ZNF584, TOPBP1, TBCE, OR4C3,
Q5VXX5, RASGRP2, CD1C, SLITRK3, MOCS2, MBTD1, ZFAND5, ABCA12, AIRIM, NWD1, PLA2G1B, DNAH9, OR6T1, GPT2, PLGRKT, DCP1B, SDCBP, C5orf24, OR2K2, CDT1, Q8NAS8, ZNF296, DCST1, SLC43A1, PTGR1,
DRC11, A8MZ04, TBX18, PSIP1, JCAD, CRIPAK, FAM81B, GLB1, OTUD5, NELL1, STRN3, NUDT16L1, XKR8, RBM12B, HSPA8, NRP2, NUDT16, SCYL2, ACSL4, ARHGEF10L, CLIC2, MAB21L4, MADCAM1, FBXW8, POU6F1,
RHOXF1, PCSK5, EMP3, SHROOM4, PANK2, WDSUB1, SLC26A6, KRT75, VWF, CCR4, IDH1, C12orf71, OR51G1, PIGZ, ABCC8, CCDC24, COQ9, SRRM4, ITGB3BP, Q5XPU7, LETM1, MRPL21, RTN4IP1, RTL4, METRNL,
DCAF5, CBLL2, BEGAIN, LYPD1, TERB2, HMGCLL1, AGO2, CYB561A3, RHOT1, GPRC5B, CD276, CLEC2D, CST2, ACAP2, PLSCR4, DUSP29, BBLN, CLEC14A, EMILIN3, ESCO2, CEP68, ZIK1, CCDC51, ANGPTL4, UQCRH,
KXD1, NPLOC4, SLC13A3, FCRL2, RP9, UQCC2, CT45A1, NLGN1, GLS2, GARIN3, ANXA5, EPM2A, FAM171B, THAP12, CCAR2, SOX12, GINS4, NOP53, TGFBR3, GPAA1, DDI2, ACTBL2, EBP, PPM1D, FAM177B,
TAC1, SRGN, TSPYL1, NUDCD2, UGT3A1, PRXL2C, TTLL13, SLC35E1, SIX2, MROH2A, CPVL, NCAPD2, SULT4A1, CIB1, HBS1L, SMIM14, TSEN2, IQSEC1, ZNF615, RPL18, SEC31B, LINC03042, PRKAR1A, TMEM229B, PDP2,
EGFLAM, IMP3, PLCB3, KHNYN, ZNF106, LGMN, CEP126, ATRAID, ATP6V0E1, NDNF, BTG3, UFL1, WIPI2, MGMT, MED25, PEAR1, PLEKHG4B, GUCY2C, PGM3, ALKBH3, ACRBP, MRPS11, CWF19L2, SACS, ZWILCH,
SPEN, TUBB4B, RCOR1, CMTM8, RGS10, GATA6, H2BC11, LAIR1, CYP2C18, ZNF354C, HES3, CTAGE8, PRELID3B, BTNL8, PCED1A, SMAP1, SPOPL, NIPSNAP3B, GIT1, ZNF282, CCDC110, CD81, ALLC, CDC42BPA, ARHGAP28,
MARS1, ROPN1B, TNFAIP1, HTRA3, RCC1, RAB37, NVL, PAPOLB, FMOD, RNASE11, USP50, PRDM10, GOT1, CNPY2, KLHL41, AHR, B4GALT1, SPAG17, FAF2, TOGARAM2, NYNRIN, CR2, CERCAM, AFF4, NBAS,
NSDHL, HSCB, MYO5C, LOC81691, DRC10, RRS1, GOLGA6L2, C6orf120, FAM78A, TNIP2, PI4KB, RBMS1, DCTN2, TPD52L2, ADAT3, APBA1, TMEM161A, ZMIZ1, JAML, ZNF687, PGAM4, CDIPT, EIF1AY, FDFT1, MYH10,
OXER1, TOR1AIP2, VPREB1, CLEC3A, COX7C, C16orf86, GLUL, GRM4, CFB, SNRPE, TNPO2, EPYC, GIN1, TMED5, POC1B, VWCE, MZB1, METTL5, EIF1, GPHRB, PUM2, ARHGAP33, STOML2, RIGI, ISY1,
SLC6A11, ZNF664, FBXO42, CCL19, LEF1, CDK20, TMEM167A, TAX1BP3, PPP1R21, FRRS1, PRKD3, SOWAHA, DOCK2, SNX22, KRT10-AS1, GALP, AGR3, KRT20, STT3B, PARP16, ANAPC1, FNDC8, PPP2R5E, ATM, NAA30,
VGLL1, LGI1, ARAP1, SELP, KIF1B, ETFB, CCL28, CAST, ADA, ZFP36, TMEM221, IGSF8, GFOD1, SUZ12, CXXC4, STARD10, AKIP1, POFUT3, PAFAH1B2, WFS1, CUL7, PSD4, SPATA2, MYRFL, SH2D6,
AKT1S1, MEA1, SEC61B, RNF149, GRK2, NFASC, OLFM1, CYB5D1, TBC1D4, SF3B1, PDZRN3, RACGAP1, GTF2A2, CCDC28B, CLCC1, DEMA1, NDST3, SSNA1, LANCL1, TTLL12, KIF4B, PRSS27, AKR1A1, GSTM5, ZNF121,
VENTX, RPP30, USF2, ATP5F1D, PEX10, OSGEPL1, SLC16A2, MYNN, GAS7, SMTNL1, DARS1, CYP27A1, LAPTM5, AGBL2, FFAR3, SLX4IP, ASF1B, F6X152, ELL, LDLRAD2, VOPP1, TSC22D2, AATF, SIGLEC15, OXCT2,
MFRP, SIAH1, ABI3BP, CAMSAP2, PDZK1, NPM1, SNAI2, MSANTD4, FHL3, ARLN, EIF5A2, CNGA1, PPAT, DLX3, PPM1M, CAMK2A, RAB1A, TAC3, HERC5, FGF19, PBK, SPATA17, HSD17B11, NHSL1, PIGT,
NAT2, SHPRH, LIFR, CNTRL, CPSF7, TSLIG3A, SPIN1, VWA3A, ZNF780B, ABCA10, HSPA9, ABHD3, TRPV2, CTSG, PLA2G2D, IQCJ, SLC25A39, CMAS, GFPT1, ZFP69, ACAD8, GZF1, RXRB, FOXA2, RDH10,
DTX3L, PZP, CYP7B1, TMIGD2, AKR7A3, SDF2, OSTF1, HSD17B14, SPON2, TMEM132E, LAPTM4A
